abnormal seizure response to electrical stimulation
Mus musculus (genes given as human orthologs), Harmonizome dataset MPO Gene-Phenotype Associations

anomaly in the seizure activity response that is brought about by high or low frequency electrical stimulation (Mammalian Phenotype Ontology, MP_0001650)

Link: http://www.informatics.jax.org/searches/Phat.cgi?id=MP:0001650
Set type: phenotype
Association: gene-phenotype associations from phenotyping studies of knockout mice
Measurement: association by various assays depending on phenotype

Genes (22):
- PRICKLE2 (prickle planar cell polarity protein 2)
- KCNQ3 (potassium voltage-gated channel subfamily Q member 3)
- FCGR2B (Fc gamma receptor IIb)
- AKT3 (AKT serine/threonine kinase 3)
- GFRA2 (GDNF family receptor alpha 2)
- CELF4 (CUGBP Elav-like family member 4)
- AP3M2 (adaptor related protein complex 3 subunit mu 2)
- SLC1A3 (solute carrier family 1 member 3)
- APOE (apolipoprotein E)
- SZT2 (SZT2 subunit of KICSTOR complex)
- PRICKLE1 (prickle planar cell polarity protein 1)
- GRIN2A (glutamate ionotropic receptor NMDA type subunit 2A)
- CREM (cAMP responsive element modulator)
- SCN9A (sodium voltage-gated channel alpha subunit 9)
- FOSB (FosB proto-oncogene, AP-1 transcription factor subunit)
- HRH2 (histamine receptor H2)
- SYN1 (synapsin I)
- HTR7 (5-hydroxytryptamine receptor 7)
- SCN1A (sodium voltage-gated channel alpha subunit 1)
- KCNQ2 (potassium voltage-gated channel subfamily Q member 2)
- DNM1 (dynamin 1)
- HEXB (hexosaminidase subunit beta)
